# DROSHA HepG2

Organism: Homo sapiens
Source: ENCODE eCLIP, as collected in the RBP Gene Set Collection v1.0
Content: genes whose RNA carries reproducible eCLIP peaks of the protein in the named cell line

Bound RNAs (626):
KLHDC4, RRBP1, LAMA5, GRB7, ANO7, CALM2, PPFIA1, MNMIP1, MIR769, GNAQ, ITGA9-AS1, FLNB, SLX1A-SULT1A3, MIR331, SHANK3, PTPN12, POLR2H, VMP1, MIR301B, NOXA1, GABRE, SREBF2, FASTK, SMYD3, SPTBN1,
SRSF6, NIPA1, THUMPD3-AS1, MIR1180, GRAMD4, DVL1, TAOK2, HPN, C2orf72, AFDN-DT, AXIN2, PRAG1, OTUD5, MGAT5, CAPN15, UBTD2, PVALEF, TPM1, ARFGAP1, NINJ2, COPZ2, DGCR8, DIP2C, TAOK1, ZFTA,
BCAR1, EHMT1, DNAJC5, TRIM74, USP36, ERF, PTK2, GLS, FAR2P1, COL9A3, EVL, PTBP1, NXN, BCL2L2-PABPN1, MIR15A, MIR29B2CHG, MIR3618, DDX17, MIR455, ARRB1, AGFG2, ULK1, NSRP1, MAEA, POTEF,
SEPTIN9, SLC25A36, NKTR, SLC16A3, MIR34AHG, PHPT1, VAV2, NCOA2, MIR193B, DUXAP9, LONRF1, MIR34A, SLC26A6, NR5A1, TRIP12, AP2A2, WWP2, INO80E, MIR29B2, MIR4763, CLCN5, PLEKHA7, MIR25, RPH3AL, STC2,
RAB17, MPZL1, DLEU2, INTS11, PRMT7, PTPRU, CTTN, MIRLET7BHG, MIR1307, TRIB3, WDR82, PTPRK, TFG, PIP4K2B, COPB1, CNOT1, CHFR, STK25, MIR23AHG, EPB41, BMP4, PHF10, SAP130, ZNF146, HLF,
UBALD1, ADARB1, SYNJ2, RETREG2, MIR532, PARD3, COL18A1, SHC2, MIR200A, COA1, COQ8A, TAF1C, MIR222HG, NIPSNAP1, SENP3-EIF4A1, SLC17A9, TRAF2, GSE1, MIRLET7F1, LRCH4, WDR5, RANBP1, RBCK1, DGKG, EPS8L2,
MIR130A, SRRM2, HDAC4, MEGF6, SRCIN1, ZBTB46, ANKRD11, AKT1, MAGI1, MIR222, MIR301A, SRC, TBKBP1, TBC1D22A, MIR18A, PANK1, ADGRD1, PTPRF, TNRC6A, SEMA4C, CDS2, ZNF638, GPI, LRMDA, FAM114A1,
PIM3, SH3TC1, STK11, CARMN, PITPNA, MTSS1, CARS2, CTDSP1, CALM3, LRP5, SERGEF, MGAT4A, LAMTOR4, RTEL1, ITGB2, EXOC3L4, MIR326, DOCK6, BCL2L2, SKA2, ZFPM1, ATP13A3-DT, FASN, AKT2, MSI2,
SLC25A43, MIR342, TANGO2, ZNF362, ERICH1, BICRAL, PACS2, PTTG1IP, LCAT, KLC4, UBE3A, FTCD, LRRC75B, OSMR, MIR16-1, GNB1, NDEL1, NPAS2, MIR101-2, CHLSN, TPM4, SLC25A25-AS1, GMEB2, MIR210HG, ANO9,
TCEA2, RASL10B, ATN1, TCF7L2, CCT6A3P, SMPD4BP, MIR744, ADAM15, MCRIP2, MIR671, FTX, MIR26A2, GADD45A, ACOX1, SYN3, PFDN1, ITIH3, SSBP4, MIR221, SLC38A2, ANKRD17, EPPK1, NCOR2, NKD1, RPS6KA3,
NPM1, AGRN, MIRLET7IHG, MIR106B, FGFR3, BOK, MIR130B, HNF4A, BRD2, MIR24-1, UNKL, MAP4, MIR191, RPP40, SLC67A1, IQSEC1, EEF1D, TAF15, MTCL2, ZNF514, MIR574, EIF4A1, ORMDL3, SACK1H, NDRG2,
UCKL1, MIR1915, GNAS, BIRC6, GFPT1, EPB41L2, CHPF2, MIR425, IRF3, CTDSP2, ALDH18A1, TSPEAR-AS1, HNRNPH1, CSNK1D, MIR210, PANK2, MIR423, WDR18, NLGN2, MPRIP, FOXK1, TSPAN4, MIR421, ESRRA, ST20,
POU2AF3, GPX4, ATP9B, MIR1914, MIR140, BNIP3, MIR186, HERPUD1, GMDS, ACVR2B, KLF10, FAM120B, CHM, MCM7, BLACAT1, MIR19B1, CORO7-PAM16, CAPRIN2, PDCD4-AS1, DAZAP1, TBCD, FBXO31, PNPLA2, MIR545, CCDC183,
SORBS1, PRMT1, AGXT, TMEM245, NADSYN1, MGAT4B, UICLM, TGIF2-RAB5IF, RBBP6, U2AF2, IGF2, MIR98, ISYNA1, NPEPL1, MIR19A, ZNF148, MIRLET7A1, EPB41L5, ARHGAP18, TTC38, MAFK, TMEM121, ARFRP1, B9D1, MIR103A1,
MIR33B, SLC12A7, SARDH, ZNF444, SORBS3, MYO9B, MXRA7, ATP5MK, DBN1, MIR17, POLR3E, HPCAL1, SON, MIR32, ARHGEF40, MIR185, ADI1, NFYC, NOL4L, MIR103A2, MIR20A, EXD3, MIR146A, AMDHD2, NPDC1,
LMTK1, PPP6R2, CAMK2G, SMPD4, ZNF787, TNK2, KCTD9, SMC4, PURA, MDM2, MIR16-2, SLC27A5, CBX4, PCMTD2, GOLGA8A, FNDC3B, MIR30E, F7, SH2B1, NEU4, RNF32-DT, TTYH3, TP73, ZNF384, LGR4,
CHSY1, PAM16, LEMD1, MIR27B, SUZ12P1, MIR4664, MIR33A, HAGH, LARP4B, MAP2K4, PLOD1, SEZ6L2, TMEM45B, VEGFA, MIR135B, CCDC61, ARHGEF10L, FBRSL1, PFKL, SREBF1, COL4A5, ENTPD6, RCL1, CORO1C, TNS3,
CDH24, CTDSPL, MIR29C, CTDNEP1, FAM20C, PPP1CC, SLC66A2, FAM13B, ZNF605, TCF25, RAP1GAP, ARHGEF28, DUSP9, RTEL1-TNFRSF6B, PTP4A3, GAK, PAQR8, ZFAND2A, CEP112, NCAPG2, TSNARE1, CUL4A, MIR339, SH3D19, INTS1,
FARP1, SLC13A5, ASPSCR1, NSMF, PRKCZ, SLC39A10, INS-IGF2, NAB1, PGGHG, SYNCRIP, SCAP, ZNF337, MEPCE, MIR3142HG, MIR130AHG, SLC25A10, NFE2L1, ZBTB7A, CMIP, ASGR1, ERRFI1, ZNF276, SH3YL1, ATOSA, MIR4479,
MIR1915HG, TGIF2, EPHA2, MIR194-2HG, LRRC41, EML2, MIR365A, STX16-NPEPL1, MIR330, NEAT1, IER2, KIF13A, COL27A1, LRP8, TMC6, LPCAT1, ZBTB4, ZRANB2, FBXO17, ZNF516, MCF2L, SPHK1, ABL2, VKORC1L1, FOXP1,
GALNS, ATP11A, ARHGEF16, SETD1A, SLC22A31, KPNB1-DT, KDM5A, RNASET2, BICD2, MIR224, MIR194-2, KDM5B, PPP2R2D, CDK19, MIR192, AP1G2, MIR30C1, CTBP1, TAF4, SLX1A, PROC, SPACA6, ABCA2, MIR3677HG, KCNIP2,
ENAH, AOPEP, RXRA, TPM2, PFKFB4, CALU, MIR1306, EIPR1, SNAP47, RTKN, CEP170B, SMO, ABCC5, DALRD3, CDC42EP1, CHST15, SKI, MIR23B, PANK3, TRAPPC12, ETV5, SLC6A8, MAP3K7, CABLES1, ZGPAT,
SQLE, C20orf204, CCDC88A, NME4, ST20-MTHFS, DIAPH1, JUND, PLXNB1, KHNYN, HNRNPA3, MIR17HG, DOT1L, GPRC5C, MMP25-AS1, SMARCB1, FN3K, PHRF1, ARHGAP5, MIR93, NEDD4L, MSL1, MED16, TCF3, ACAP3, EPB41L1,
CPSF6, MIR26B, CABIN1, MUC20-OT1, KDM4B, HNRNPUL1, FAAP20, PTPRN2, NPIPA1, CARHSP1, MIRLET7I, PCGF3, OAZ1, MIR193BHG, KANSL3, ARID3A, GPR35, MIR374A, GREB1, MIR99B, SCARB1, WDR6, CFLAR, EFHC1, GRAMD1A,
MIRLET7A1HG, CACNA2D4, PIGZ, DEF8, ATXN1, NUDT16L1, ZBTB1, LINC-PINT, PKD1P3, STAU2, MIR92A1, WNK2, HUWE1, WNK4, HNRNPU, POLE, TNRC18, SLC1A2, CATSPERE, TM7SF2, PLCXD1, MIR29B1, ANO6, UBE2D3, NINL,
PIP5K1C
